# decreased NAD(P)H oxidase activity

Organism: Schizosaccharomyces pombe
Source: PomBase single-locus phenotype annotations

A molecular function phenotype in which the observed rate of NAD(P)H oxidase activity is decreased.

Genes whose perturbation gives this phenotype (1):
- coq10 (ubiquinone-binding protein Coq10): coq10delta (deletion, Enzyme assay data) PMID:24870957

Identifier: FYPO:0003885
Synonyms: reduced NAD(P)H oxidase activity
Parent terms: is a decreased catalytic activity; is a abnormal NAD(P)H oxidase activity
